# PMC3004338__F4

Organism: Homo sapiens
Source: Harmonizome dataset PFOCR Pathway Figure Associations 2024
Set type: pathway
Association: protein-pathway associations extracted from figures in published literature
Measurement: association by literature curation

Ingenuity Pathway Analysis (IPA) of differentially expressed genes between 24 DSS and 56 uncomplicated dengue patients (Pathway Figure Optical Character Recognition, )

Genes (11):
SERPINB1, SELPLG, SERPINB13, INCA1, RBM4, TFPI, TEF, SERPINA3, LCAT, RNASE3, STAR

Study: PMC3004338
Link: https://pfocr.wikipathways.org/figures/PMC3004338__F4.html
